ZBTB11 (zinc finger and BTB domain containing 11) (part 3 of 3)
Homo sapiens, GTRD 20.06

Method: at least one ChIP-seq meta-cluster of the factor in the promoter, -1000 to +100 bp from the transcription start site

Bound genes, continued:
FAM156A, LAP3, SDHAP3, FOXQ1, VMA12, MAGOH-DT, RRS1-DT, SLC37A3, AL365295.1, H2BC1, ENSG00000236153, EXOSC3, GPATCH8, ZC3H12A, SGMS1, TIMM8B, SLTM, HECTD4, AC108134.2, CCDC91, ENSG00000271938, COPS7A, TMEM68, GNG12-AS1, SPINT2,
ENSG00000255568, C3orf38, GNL3, AC009118.2, PKP3, TCF7, DTX2, DBNL, CHKB-DT, SLC60A2-DT, RNA5SP283, TMEM145, IDS, MISP3, RPUSD2, PPT2, EEF1B2, AC084018.1, SLC37A4, ADGRE3, MCAM, GALNT7, GFPT2, TARS2, ATF2,
EFCAB6, ZNF286A, ZNF675, ENSG00000234336, CHMP2B, R3HDM2-DT, RN7SKP270, TKFC, ENSG00000196295, BRK1, AC004908.2, ABCG2, IZUMO1, SDSL, GLIS2, ENSG00000255921, DYNLT2B, COPS5, ENSG00000181222, PPP1R21, ENSG00000251298, PIK3R2, ZNF16, ENSG00000274114, BRD3,
MED30, PTGES3L, LOC107984948, FEZF1-AS1, CKS2, POLRMT, C5orf22, TENT2, TM9SF2, CDC42SE1, LMNB2, PIGV, COL16A1, KLRK1-AS1, CPEB4, ENSG00000267475, DNAJC19, LPCAT4, TOPBP1, PSMD13, WASL-DT, ARPC3, SNRPG, SELENOK, ERBIN,
IQCH-AS1, EOGT, MELK, LYSMD1, AL358472.4, ZFP36, RTCA, GPKOW, FBXO34, HNRNPDL, ENSG00000184220, KNSTRN, CFAP95, ELP3, AC132872.1, SERINC5, FKBP1A, CBR3, ENSG00000227946, RASSF5, EXTL3, AC091133.3, ZNF205, IL17RA, POLR2M,
CUL2, CARD8-AS1, STXBP5-AS1, GVQW3, ENSG00000258539, ENSG00000257135, CHD1L, NACC1, PEX39, ERBB2, ZNF527, CES2, CACHD1, DNAJC14, ADNP, NEURL4, LOC102724159, EIF2D, AGMAT, ENSG00000227398, PSMD12, CSNK2A1, NUFIP2, DNAJB12, MAGED1,
TIPE1, GLUL, RARS1, ATG4C, TMEM242, FRS3, SNORA13, SPIN2B, ENSG00000255073, AC126175.2, VPS13B-DT, ENSG00000239969, MPLKIP, SMAD7, YAF2, AC005229.4, SETDB1, PIM3, RASSF4, MRPS11, EMG1, FYN, RRS1, FASTKD1, MYNN,
ALG10B, NUCKS1, ROCK1, EBP, RPL3, PEAK3, AC025766.1, AC006026.3, WASF1, SOX6, FMO9P, SBNO2, LNP1, UBR2, RAB5C, TDG, SPCS3, IL17RB, DNAJC24, ZNF578, TTLL12, ENSG00000260093, FASTK, ENSG00000270149, MRPL16,
ZNF350, FZD2, CROCCP3, PSMC3, SVOP, ITFG2-AS1, ENSG00000215105, POLK, CUL4A, ANKRD53, ZNF343, MSRA, IGF1R, DCAF11, PLPP6, ENSG00000259424, TADA2A, GUSBP2, CARHSP1-DT, ZNF235, OSGEPL1-AS1, TRIM9, ANKS3, TP53BP2, PIH1D2,
AC114956.1, CARM1, AC103925.1, AFG1L, ENSG00000111780, UBN2, TNNT1, IST1, PRKAG2, AAR2, ENDOV, DIS3, CCDC33, ENSG00000279368, IDI1, COX17, PTK2B, NSMF, RNU4ATAC, SETD6, GNPTAB, ENSG00000237945, MEPCE, AC133552.5, ZNF785,
CAMKMT, ENSG00000280987, LRCH3, TNFSF12-TNFSF13, KBTBD8, FAM88B, RNF138, DNAAF5, AC084125.4, UNC93B1, WDR74, DNLZ, ENSG00000282836, RNA5SP474, SDF4, ZRANB2-DT, AC016526.4, CCT2, CCNL1, ENSG00000268133, CNTROB, HHATL, CRYZ, AC067930.3, CDKL5,
RASAL2, NPPB, RBBP4, MPDU1-AS1, CAMK2N1, SNORA14B, MAP7-AS1, TXNDC5, CLP1, PIGQ, LHPP, BTBD3, AL353581.1, LOC107985792, PALS1, ATG16L1, CIAPIN1, FBRSL1, ENSG00000261215, NFS1, MARF1, AL020997.2, TXNL4B, ENSG00000258790, EXOSC6,
ENSG00000231302, TOPORS, OSBP2, NXPH1, LINC00958, TMEM184B, PEMT, RHBDD1, EIF4E2, LASP1, DCDC2, ZNF138, ENSG00000275646, TAF1A, LRIG2, ZNF233, ENSG00000258384, DCTN2, RASSF3-AS1, AFF1, ENSG00000255139, ZNF696, USP31, STRAP, MOGS,
AL583839.1, C11orf58, AP5B1, ATOSA, C1QL1, DUS1L, ST7-OT4, MBL1P, ENSG00000267120, AL359182.1, SEC23B, CERT1, CCDC126, NICOL1, NF1, NFIX, STX12, ODC1, MARK3, GLDC, HEMK1, LIN7C, MIR3529, ENSG00000228665, ENSG00000272662,
TRIM52, DUSP12, TMEM150A, ZNF227, RNF152, MDP1, GCFC2, HCCS, SACK1G, DTNBP1, TOMM5, LUC7L3, PHB2, SLC61A1, LAS1L, NOP14, AL033504.1, ACTR2, HM13, RUSF1, JAML, EIF2AK2, AMDHD1, PCDH8, ENSG00000280298,
CPQ, RNU6-612P, RDH14, REST, MDM4, HMGXB3, GDPD5, C9orf78, CHTF8, RHOU, RAB34, ERLEC1, ALKBH3, FAAP20, NQO1, RREB1, KCTD15, LOC124904917, ZNF12, RSPRY1, ERC1, LRIG2-DT, ENSG00000268790, COQ9, SPCS3-AS1,
KLHL42, CCM2, IKBKG, SPACA5, RNF115, ENO1-AS1, SPI1, FZR1, SH2B3, LINC00933, RORA-AS1, SAR1B, XYLT2, PPIE, NEK11, UBC, PTPN2, GPANK1, CLPP, CHRAC1, P4HB, BAK1, TAF1C, PAQR4, AC010327.5,
LYRM7, ATP11B, MINDY2, FCSK, JMJD6, ADGRB2, ATPAF1, STAT6, GMFG, WDR83OS, OTUD4, ROR2, FLVCR1-DT, REXO5, GUK1, PPHLN1, EIF3D, WDR5B, COX4I1, LDLRAP1, PMPCB, CLN8, C2CD2L, ZNF32, CCNL2,
VGLL2, RNF150, PPP1R37, ENSG00000203497, PIGL, SOX2-OT, ATP6AP2, LONP2, ENO2, RAB43, SDC4, BOD1L1, LUC7L, MAGOH, WDR83, DAB2IP, KCTD16, PITX1, AL133551.1, TMEM200B, AL450468.2, PHAX, WRAP53, SNW1, PHLPP1,
KBTBD4, KHDC1-AS1, GLA, THADA, ENSG00000270876, ATE1, CCDC34, ZNF557, NHP2, ENSG00000273734, MRAS, VASP, ERG28, CHMP5, ACSF3, AKIP1, KIF23, MARCHF4, FANCA, AP003419.2, DNAJC5, ROBO3, KIF1B, LCORL, HAVCR2,
LEF1-AS1, ZNF441, FAM228B, SH2B1, TTC14-DT, POM121, NGLY1, ZYX, NDUFAF3, ENSG00000063587, RPPH1, C9, TMEM216, DNAAF4-CCPG1, CTTNBP2, PPCS, ADRA2B, IWS1, SYNRG, CAPG, AL451085.1, SLC9A3-OT1, HCP5, BANP, RNU5E-6P,
RPL37A, YBX3, ZNF841, ENSG00000264575, INO80B, TERC, MFF-DT, SEC61A1, DGKQ, RCC1L, POLR2K, SMIM19, JMJD4, SMG1P1, ZNF362, UQCR10, MAPKAPK2, SUSD1, MIR4674, CFLAR, SIX5, ENSG00000260170, ATPAF2, EMSY-DT, MPHOSPH10,
RNA5SP324, OVCA2, NOP16, DDX59, TIRAP, C16orf46, AC091271.1, LINC01641, SEMA4C, CHD8, PSEN1, CHST2, TMEM208, LINC02848, AC016773.1, HTR5A, MICOS10-DT, DENND2B, MDN1, ZNF408, ENSG00000259685, OTULIN-DT, PGAP6, ZCCHC8, GAB1,
AC005625.1, IBA57-DT, SWT1, ALDH16A1, LUZP1, ZNF879, PIAS4, MYBBP1A, SEMA4B, RPL7L1, ERAP1, TBX6, MTM1, TESK1, TIGIT, ENSG00000267416, SLC35B3, MUTYH, NABP2, LTBP4, ENSG00000260742, ENSG00000140650, SUGP1, MACC1, SSR4P1,
LYN, TLX1NB, AC002310.2, CDC42, ZNF549, AK9, IARS1, PARG, EPS8L2, VPS13B, PRDM10-DT, TSLIG2, NOP53, C11orf65, SLC39A3, USP30, MMP15, APC, LETM1, PUF60, CHMP7, SMARCC2, DCUN1D4, TMEM250, CDC37L1,
MORC2, TIMM10B, SNORD15A, ENSG00000281039, IL10RB, SLC4A2, APH1A, CEPT1, UBQLN4, STAU2, DDX39B-AS1, AC022098.4, FRMD4B, SPRYD3, NUDT8, DYNC2H1, MFSD1, LINC01629, DEAF1, RPL29, RANBP10, ADPGK, ATR, ZNF326, CTDP1-DT,
CLCN7, MRPL39, PGRMC2, KPNB1-DT, TPCN2, RUNDC1, PSMC1, STK4, ATG7, ENSG00000248503, AC026770.1, NDUFV2-AS1, ATP1B3, NDUFS1, AP2S1, ZNF543, POP5, ZSCAN32, RPL18A, RUSC1-AS1, TMEM202, MTERF4, STYXL1, ENSG00000278860, LINC02739,
PLK4, TGIF1, ADGRB3, HS3ST3A1, IFT25, AHCY, RNU12, CLEC16A, NUDT21, U2SURP-AS1, YOD1, TMEM167A, ENSG00000279711, ENSG00000244239, ENSG00000279637, R3HDM1, ENSG00000262633, PPM1A, ALOX12B, ABRAXAS1, THAP11, ZNF669, ENSG00000227492, DDX17, LRRC71,
NOTCH2, NDC1, MAN1B1-DT, MECOM, FAM91A1, PSMA1, FCHSD2, KDM5A, KAT6A, DMKN, SNRPD1, IRF2BPL, NRBP1, ZNF276, DHX38, ATP5F1D, CKMT2-AS1, SF3A1, ENSG00000259066, DYM, DNA2, ARL2BP, NELFCD, RNU7-27P, INTS10,
DDB2, LINC01852, TUSC2, PTPN13, SLC46A1, ENSG00000273154, ZNF56P, GABRB3, B4GALT6, ENSG00000235214, SIN3A, ENSG00000248925, THAP5, BTF3L4, CEP170, ABCA17P, VIPAS39, ENSG00000269145, CEP192, NUDT17, SYCE2, STRN, ZNF169, PSMG3, PPP1R42,
DUSP5, SPINK4, ARHGEF4-AS1, PSMD2, LYSET, ACY1, CUEDC2, UTP4, ZDHHC21, NUCLEOLIN, FBXL4, NDE1, PLAGL1, SNX1, COPS4, SIRT3, ARHGEF26-AS1, PSMD9, KLF13, BCL7C, NAPA, MED18, NUP153, ZNF490, MTA2,
PRPF38B, DCUN1D3, IGSF9B, ZMYND12, ZSCAN20, NAE1, ENSG00000240052, DDOST, ENSG00000258674, CCDC163, PARP4, NIFK-AS1, RNF44, GTF3C4, SAXO1, NUDT1, ENSG00000248139, ZNF790-AS1, GBA2, FBXO8, MAGEB1, CYBC1, DNAJC6, GNB1-DT, PNN-AS1,
RFC4, SUGCT, CIAO2A, ENSG00000273674, LIMK1, TRPT1, ENSG00000260261, MATCAP1, QSER1, MIR145, WDR37, BRD2, SUPT4H1, ASAH2B, MTRR, ENSG00000278013, TNRC6B, DPP3, TM9SF3, AL138762.1, ST3GAL5, SDHAF3, NAGPA, ENKUR, KAT7,
MED11, MCF2L, INSIG2, ZNF579, LYRM1, ABCB8, WASL, DDX55, ANXA4, VEZT, KHDRBS1, KDM5B, FMC1, MRPL3, SEC16A, NANOS3, EFCAB11, MAP3K3, TTC33, WDR55, CABIN1, CD24, NIPA1, TMEM67, PRICKLE3,
ETNK2, ENSG00000261459, ZNF829, GPN2, CTDSP1, DENND5B, AC136475.5, MITF, TMEM38A, EEF2K, USP9X, C22orf46P, GPR160, UBE2V1, DNAJC17, STK36, PPP1R26-AS1, METTL3, ENSG00000224157, MTARC1, TMEM80, EPC2, ACSL4, ZNF670, ENSG00000213904,
ARMH3, DNAI7, ATIC, B3GALT9, TMED8, ZNF30, CNDP2, MED21, PLOD1, ENSG00000240429, COQ10A, CHAMP1, ZNF8-ERVK3-1, MED16, SLFN13, MIR4482, PPP3CC, ZNF268, WDR12, TRMT112, IQANK1, TNFRSF10B, DGUOK, TAMM41, WASHC2A,
PRKDC, MBIP, RWDD3, RHOJ, DGAT1, ALG14, VEPH1, ENSG00000232903, EFL1, HLA-DPB1, STK25, NUP214, FBXW7, FAM8A1, ZFAND2A-DT, RGL2, SLC12A2, TPRXL, KDM3A, BORCS8, ZNF446, DBN1, MIEF2, TLE3, CFAP52,
CENPP, ENSG00000279220, RPP38-DT, ENO3, DHX33, MRPL40, TMEM182, IPO4, WDR41, CNIH3, LOC124903750, RNF41, ADGRG6, SENP8, PIWIL4, OSBPL11, HPF1, MCRS1, PAX8, ULK1, NUBP1, SERINC2, SLC9D1, THUMPD3, ITIH3,
C19orf44, OSTF1, AL353771.1, PRDM15, GLUD1, SRD5A1, MDK, ZKSCAN1, EPB41, LERFS, DDX46, ENSG00000250496, ZKSCAN3, LYL1, ADAT1, MFSD11, CLSTN1, KCNIP2-AS1, RNF32, SMIM7, TTF1, SCAF4, CAGE1, BDNF-AS, ENSG00000249898,
TIMM23, UFSP1, LMAN2, AC144836.1, DAGLB, ZNF644, ENSG00000282682, MIR550A1, ZNF256, GALK2, DNM1L, ENSG00000272195, TBC1D4, ZNF416, INTS6-AS1, LZTFL1, AF241728.1, IGBP1, GGT7, ENSG00000256073, HPN, HAGH, C15orf40, MEMO1P4, ALG9,
FBXL5, SLC2A1, F11-AS1, ENSG00000273184, LINC00853, MN1, FRG1, SKP2, GALM, AL672277.1, TIGD6, ZSCAN12, TARS1, ACRBP, HNRNPH2, SPATA2L, SUPT20H, STING1, RNU6-847P, ZSCAN16-AS1, TRAK1, GPSM3, AC090844.2, NUDT13, ZC3H7A,
DHRS1, SNORD118, COX6B1, CDC37, ABCF1, NCKAP5L, ELMOD2, LINC00667, AP001160.3, IPO11, YIPF5, PDS5A, ZNF470-DT, ANTKMT, DPY19L2P2, MEIS1, AC022613.2, ZBTB34, RPP14, ATG9A, RPL10, IARS2, DENND1A, PRSS16, HDAC7,
SLC39A1, GNPNAT1, SP7, PRDM1, PMPCA, ACTL6B, AKR1A1, NDUFC2-KCTD14, AC078846.1, BMS1P4-AGAP5, PIKFYVE, PCSK2, MLST8, AHCTF1, GSTK1, SRSF5, WDR45, AGO4, NAA38, ZNF525, PPIL3, PHC1, VMA21, AC107294.3, ZNF267,
EIF3M, MSH6, GSTO2, UBE2O, ECHDC1, ADO, NHSL3, RAD52, AL450344.3, ST20, SQOR, CCDC191, ENSG00000236519, AC091564.6, FANCG, MYL12-AS1, P3H3, RAC2, DHTKD1, NARS1, SRCAP-AS1, DPH2, SMG7, ENSG00000250299, XRCC4,
TMEM69, ENSG00000261067, CYSRT1, ANTXR1, NEK9, TYW1B, ALDOA, HNRNPU, RNF144A, BUD13-DT, ZFYVE28, INTS12, SERP2, H2AC12, LOC105371062, WASHC4, OLA1, CEP70, ST3GAL1, TTK, ZNF770, FAM217B, AC004839.2, ZNF526, CFAP298,
ENSG00000261202, RNF113A, SRFBP1, MAMSTR, SH3YL1, IGSF21, BORCS5, AC139530.1, PHF19, AL449423.1, CHIC2, EAF1, DRAM2, ENSG00000186448, ZNF223, FAM222A, GIPC1, PEX11A, ST3GAL4, AP001412.1, CWC25, TBC1D14, MAP2K1, AC006238.1, MOCS1,
CAMTA1, FRAS1, AC034102.6, ACADVL, ENSG00000233825, USE1, ZW10, NR1H3, BATF2, NADK, CCDC71, MCHR2-AS1, FAM151B-DT, RASA1, GTF3C6, COPS2, ALG10, ATRAID, ZFP1, CCDC97, RAMAC, TSLIG1, RBM27-POU4F3, SMARCAD1, RNU1-108P,
GRK4, TP53RK, LIPT1, MARCHF10, OSGEP, EDC4, AC004706.1, NT5C, STOM, RAI1, ADAMTSL5, CCDC15, ENOX2, ENSG00000267191, SLC35C1, AC008763.1, THEM6, VPS26BP1, LYST, FANCI, ALG3, C1QBP, RNU4-62P, ENSG00000227245, MIX23,
LMO7-AS1, YWHAE, UBAC1, CAMTA2, ELMO1, AC012564.1, MIR4519, COMMD2, LOC124903629, LRRIQ3, TRMT2A, PHF21A, NBR1, ENSG00000234494, PTER, PRDX2, SPOPL, DCTN4, STX3, CCDC137P1, CIAO1, WDR93, GTF3A, ENSG00000141979, ATXN7L3-AS1,
ENSG00000280426, LINC00467, CBFB, ELAC1, TNPO3, NFYA, POLR2J, RHOBTB3, CYB561D2, ZNF597, RNU6-85P, PLEKHF2, DYRK1A, MIR4520-2, VTRNA1-1, TVP23C, RPS6KB2, VPS16, MARCHF5, TUFM, PRIM2, PYM1, LINC00620, ZNF337, TULP2,
ARHGAP11B-DT, CCDC157, SCRT1, ENSG00000265342, TRIM46, PDE4DIP, POLR2J4, MRPS18A, MAP1B, RNU6-1276P, C2orf42, OCEL1, EXOC3, MIR4766, ZNF546, TPRKB, RBSN, DIS3L2, SPNS1, PPP4C, PIK3CA-DT, PLAGL2, GBA1, FUCA2, BTBD8,
ENSG00000228274, STRIP1, LOC100287148, MYL12B, HSBP1, CNOT10, FBXL19, NDUFC1, ACVR2A, EDEM1, MCUB, SKA2, ENSG00000223799, TNFRSF1A, POU2F1, M1AP, CSRNP2, PLK3, ENSG00000246250, RUVBL1, FPGS, DPY19L3, SS18L2, SAXO2, ENSG00000271040,
CTTN, MED17, RYK, LSM4, C10orf88, ZDHHC1, SNRPD3, STX8, RNF213-AS1, FMN2, RAB3GAP2, ENSG00000255432, FOXO3, ENSG00000274934, HAGHL, LOC101929408, TTLL11, MOB3A, AC006449.6, LINC03065, NICN1, CMTM6, AC021016.3, AL392086.1, RNF166,
RFNG, POLD4, CASC3, WDR73, TRAPPC8, SPIDR, SLC25A38, GEMIN7, TNRC6A, ENSG00000256861, COP1, MRPL28, RBM12B, SLC25A35, LINC01194, TIGD2, TSLIG3C, FIBCD1, ENSG00000226314, AL137802.2, ACBD3, SLC16A13, PSMA3-AS1, CRELD2, RAD17,
MRPS33, GPSM1, TBL3, RNF220, TRIM16L, STX18, DPY19L4, RNPS1, ZNF767P, PDCD6IPP2, AL158835.2, RPS13, ACTR1A, RBM27, NEPRO-AS1, ZNF677, ZNF606-AS1, DDX5, MLX, NIFK, TSC22D4, ZNF444, HSD17B1, RPS6KA3, MIR4638,
SMIM26, DCAKD, KCTD21-AS1, MATR3, RNU6-169P, ENSG00000234629, BLOC1S5, ENSG00000272086, ENSG00000228191, ELP2, SH3RF1, ERCC6L2, AC008734.2, PREX2, TMEM186, LCMT2, NMB, TOR1AIP2, EHMT1, MAEA, MIDEAS, ZNF583, MSN, AC080013.5, CIB2,
SORT1, MTHFD1, LOC400622, ENSG00000255517, ARL1, SP110, ENSG00000244561, ZNF614, FBXO33, PPP1R13L, ENSG00000273537, ALG5, TNFRSF8, RNF144B, RBM45, CA13, TBC1D10C, TRAPPC12, GTF2I, TCEAL4, PSME3, TMTC3, RNU6-1160P, MIR4659B, ENSG00000261002,
PDF, ENSG00000267322, POU3F1, MAP1A, BLMH, ACLY, SH3BP5L, NSUN2, CBR4, LINC01448, CXCL16, RNF6, GPC6, RAB11B-AS1, HYCC2, TVP23B, CD70, WDR24, PMS2P3, PLSCR1, EGFLAM, RBM15, FAXDC2, TGS1, PPP2R5E,
VWA8, RPS19BP1, AC110769.2, ENSG00000267059, ATP6V0A1, DCP1A, CD9, LRRC58, ZSCAN9, SELENOI, FTH1, KCNC4, HSPA13, BCAR3, AP1S2, ATG5, USP32, NT5M, NPR1, CEP44, RPL23AP5, FBXL9P, DBNDD2, ENSG00000235151, NDUFB5,
RPS20, FBXL15, SLC39A13, CD46, ZNF619, PRMT1, AC243585.2, BAD, EMB, TRIB3, ENSG00000267261, PSMC5, PLPBP, SNHG32, HELZ, ENSG00000283577, RPL27A, DIP2B, SPTSSB, JADE2, SUCLG1, ZNF724, KATNIP, SNRPE, ENSG00000259354,
H3-3A, JOSD2, WDHD1, INO80E, ZNF473, SNORD84, KIAA0825, ZNF649, ENSG00000256100, ANKRD24, NUCB2, UBIAD1, DDX27, CYP46A1, TRMU, ANKRD40, TMEM53, UPF3A, PCDHGB1, GNB1L, RPRD1B, MGAT2, SLC33A1, IL5, PAK1IP1,
CROCCP2, TMEM268, FARSA, RN7SL832P, DZIP1, ARPC5, TRAF2, SIRAL2, GNL3L, DEMA1, PTEN, SUPT3H, ZNF251, YWHAG, TRIM55, SEC22C, CCT4, THTPA, YWHAB, PWP1, ESR2, MIR4733HG, C8G, ENSG00000260565, DYRK1B,
LRRC47, B4GALT7, GGPS1, ERCC1, MIR3178, PAIP1, LOC124903956, EIF2AK1, MADCAM1, LINC00921, EFCAB6-DT, RAD23A, AHSA2P, ENSG00000254860, PCNP, MRPS31, AP3M2, LUC7L2, TRIP10, FAM161B, AC093249.2, MAP4K3-DT, RMDN1, BLTP2, ENSG00000256594,
DCUN1D5, PXT1, SEC23IP, NAGA, RB1CC1, RAB24, RANGAP1, ENSG00000257800, ZNF334, ZNF791, MDM2, ENSG00000283189, ZBTB46, CPNE1, ETFB, OSGEPL1, ASTN1, DGKA, KRR1, SAMD9L, OCIAD2, HARS2, NTMT1, SCAF1, XYLB,
C19orf53, ZNF426-DT, FBXO48, NCAPG2, MPPE1, MAD2L1BP, PLEKHH1, HK1, AC112236.2, ENSG00000256825, C8orf33, ACP1, TMEM62, POLR2G, TMEM214, IMMT, C4orf46, GALNTL5, ENSG00000223768, SLC30A6-DT, COPZ2, ALDH3A2, ART4, ENSG00000226659, ENSG00000266929,
TBC1D31, UBL7-DT, ARHGEF2, TTC4, ENSG00000259867, AC026191.1, SNORA16A, MIF4GD-DT, CARD8, RIN3, ZNF318, IL15RA, ZNF574, CDK9, GNB1, ZNF8, RALGPS2, BIRC2, HIRIP3, GAS5, AL590385.1, PTMA, KLHDC2, PHLDA1, TSNAX-DT,
SYS1, RRAGC-DT, RTF2, ITFG1, KLHDC9, NAT14, MPZ, HIPK1, RBMS3, TXLNA, RETREG2, SNRPA1-DT, GFM2, SDR42E1, TCF3, AC008572.1, ENSG00000267144, FAM13B, RAB3C, AGAP3, ATP13A1, RPP21, ZNF674-AS1, ZNF283, RAB29,
ENSG00000260669, WDR25, ZNF24, AC012615.1, RPL35A, MXI1, B3GALNT2, NDOR1, JPX, ENSG00000236008, ZNF747-DT, TMEM50A, TRUB2, CSTPP1, ENSG00000234685, RNF130, CPLANE2, ACTN4, POLR3A, CCNC, IPO13, NUMBL, RANBP1, TMED7, NCKAP1,
ENSG00000272525, SULT6B1, STRADB, ENSG00000249590, PTK2, PISD, TXNL1, DCAF1, ENSG00000204055, SLC29A2, AC010319.3, PACS2, HLA-DPA1, SFXN4, HSPB6, FASTKD4, ATXN1L, YBEY, ENSG00000271380, HSPD1, RNF146, JAGN1, CPOX, CAMSAP2, LRP3,
ZNF432, RBM22, VPS26A, MIR4435-2HG, MGRN1, NDUFAF1, MAGED2, PUM1, TSG101, TFCP2, TRAPPC10, CDCA3, CHFR, ENSG00000261304, B4GALT3, BAG4, AC103808.3, STXBP5L, LRRFIP2, MIR4999, BCL7A, CDC42EP4, DNTTIP2, LINC01732, SCO1,
FANCD2, GPR199P, CCNY, AL109976.1, NOP10, ARPC5L, RING1, ANKRD34A, SCYL3, SEC24B-AS1, IKBKB-DT, SSBP4, DFFB, ENSG00000227671, TM6SF1, PCBP2, DTX1, RPIA, ENSG00000283515, DCBLD2, GABPB2, CNPY2, ZSCAN22, ENSG00000260526, SLC16A6,
UBE3B, FAM13C, RIPPLY2, SMC5, ZSCAN5A-AS1, ENSG00000270136, ENSG00000254333, C12orf75, RLIM, SBK1, FANCM, SOCS5, COIL, ENSG00000276302, DDX11-AS1, CCZ1, AATF, RBM12, CAPRIN2, VWA5A, ENSG00000224467, VPS37C, JTB-DT, MAPDA, SHLD3,
RAE1, NAPB, ZNF691, RBM42, SYVN1, FGD6, NGRN, ERLIN1, TRIM23, INTS6, RABGAP1L-DT, TMEM14B-DT, GAR1-DT, COX15, MIR3124, TRO, GFER, YIPF2, SNAPC2, DNHD1, ZNF274, SDE2, EEF1AKMT2, CHRNB2, UTP6,
CCT6B, RSRP1, AURKAIP1, POLR1G, CCDC142, PTPN23, LOC101927702, TYSND1, NINJ2-AS1, COA6-AS1, HAPLN2, ENSG00000237298, RALA, GPALPP1, PODXL2, EIF2A, ENSG00000239995, AGPAT3, AL034428.1, AP001267.2, ZNF524, PPP2R5B, ZBTB8A, SNX17, TNNC2,
SPPL2A, PDCD2L, TMEM198, KLHL18, SYP, HSPA1L, KCTD2, LARP4, AC005523.1, ZSWIM4, ENSG00000262879, HAT1, NOSIP, CDC16, FTO, ACAD11, ZFYVE9, SNAPIN, TFAM, ENSG00000225138, OSBPL7, LINC01003, TYW5, NPAS3, SEC61G,
ENSG00000267140, AIG1, RFXANK, TIMMDC1, MOSMO, FDXACB1, YPEL3, LEPR, ENSG00000237436, VPS52, ZNF621, ZNF324, CHMP3, ENSG00000230287, MRPL30, RIPK2, ZHX1, MYEOV, S100A10, PUS1, EXOC2, QNG1, ENSG00000263212, NCDN, ADGRL1-AS1,
ZNF81, GIRGL, DNPH1, MICAL2, TYW1, Z98941.1, AC135050.5, C2CD3, CDK7, RAD21, ENSG00000226853, RPL28, STK3, BCDIN3D, ZNRD2, MAGEB2, PLA2G15, PPP1R3E, MTBP, RBKS, SCO2, ERVK3-1, AP3B2, FALEC, NDUFB2-AS1,
SEC24C, MTAP, ZNF264, DDX19A, GPATCH4, ENSG00000279988, TBC1D17, SLC12A6, DTWD1, PORCN-DT, ENSG00000255992, SZT2, ATP6V1C2, STIL, TIMM22, CAPNS1, ISCA1, RTN1, SETD5, ZNF778, EARS2, ENSG00000253603, BAP1, DOT1L, YES1,
TAF4B, ACAA2, BMI1, ADSS2, PRMT6, CARF, AC103724.3, RNU6-92P, ARPC2, CPSF3, NSUN3, HSPBAP1, R3HDM2, RBBP5, BBS1, LOC124900916, HSPE1, GTF2IP4, CEP95, MTMR9, GIT2, TFB2M, ZNF229, SCAND3-AS1, ENSG00000259053,
LINC00896, AC245014.3, SPMIP8, STPG1, USP6NL, AC015853.2, TMEM191C, DHRS7B, ADAP2, ARHGAP42, LYRM2, AP2M1, SLC35E3, AD000671.3, GTF2H3, WDR87, WDR81, EPM2A-DT, GOT1-DT, MIR219A1, TACC3, ETV2, DNAH14, SMPD3, SIRT2,
ACVR1, PRELID1, UPF3B, RSL1D1, ZNF585B, C19orf12, PNKD, LFNG, RAP1GAP, SAP30L-AS1, ARL5B, TMEM179B, RPAIN, DLGAP4-AS1, TTLL1, LRRC51, SNORA48, BNIP2, ZCWPW2, CDPF1, PALB2, AHCYL2, SATB2, PLAA, STAP2,
TXN2, ERLIN2, TMEM11-DT, SPATA33, STUB1, NKX2-1, ENSG00000253720, XRCC2, GPR39, HEATR4, RPS2P32, MAP3K13, AKT1S1, ZNF800, SNRNP200, ZFAT, CTSO, ACSL6, GSTZ1, MED23, FAM120B, NEURL2, ENSG00000271853, ARMCX5, ENSG00000259943,
PSME4, PMS2P4, CLPTM1L, CARD9, AP1B1, NOL11, KATNAL1, IFRD1, VANGL1, POLG, PRKAR1B, CDK6, ATG4D, RIC8A, CYFIP1, MDH1, TMEM181, ENSG00000276991, EI24, ZNF582, SCRN2, NHSL1, ZNF658, ENSG00000176222, FIRRE,
PSMA6, RRAS, TACR2, CHERP, UNC50, AIDA, TELO2, UBE2E3, AL161756.1, ZNF184, PGM3, MERTK, HMGB1, GRAMD1A, PIGC, CWC22, AP001178.1, FNTA, AC005972.1, LMF2, HDAC10, LINC01134, ZNF816-ZNF321P, NDUFA13, TOR3A,
DNAAF19, GAK, TWNK, NAA60, FBXL8, RNF185, DZIP3, MON2, MOB1A, CERS4, SRRM2, STRADA, L3MBTL1, AC022098.2, RHOC, VPS18, AC034102.3, TINAGL1, RGP1, ENSG00000261886, APLF, MIR550A2, LINC02571, AC103876.1, HERPUD2,
MAIP1, FIP1L1, SLC25A51, ENSG00000254929, WFDC3, COG2, CDC123, ENSG00000281348, AGBL5, TFPT, HSD17B1-AS1, UBXN2B, ENSG00000258728, TRAPPC2, ZNF792, SLC22A11, GNG4, CEP164, TOR2A, PAK1, PGAP3, KDM2A, ZNF396, PICK1, ATP4A,
KDM1A, RNASEH1, BRPF1, G6PC3, ENSG00000283635, BZW1, HMGCL, HMMR, ENSG00000281938, NDUFS5, ENSG00000283208, BACE2, WBP2, PSPH, VPS54, EIF2AK4, NOAZFP, SIAE, RANBP2, FIZ1, TRAPPC13, ENSG00000151067, BCL2L12, ADCK1, LRBA,
PIP4K2B, PCGF5, BAG2, IDH1, SLC41A3, MTERF1, GPX1, VIRMA-DT, AMIGO1, S100A16, PPDPF, ENSG00000214826, ENSG00000174840, AC015912.3, SEC11A, VCPIP1, ENSG00000273257, HPS5, FRMD1, KDM4D, C5orf34, DRG2, NKAP, ENSG00000158747, H2BC15,
PIGB, CTR9, ASB8, TBC1D22A, CENPL, DCAF17, RAB5IF, ZNF594, ZNF436, FAHD1, AC025277.1, TAX1BP1, ENSG00000255104, ENSG00000271918, TTPAL, ENSG00000176933, QSOX1, ENSG00000214369, SRRM2-AS1, SPEN, ENSG00000260219, KIAA1191, RNVU1-31, ACYP1, VPS45,
RPSA, PEX26, ZNF655, CLASRP, SLC29A1, FAM124B, UACA, CHCHD5, CSGALNACT2, CLHC1, ZNF213-AS1, Z98884.1, FAM21EP, RAB32, Z93241.1, NIPSNAP3A, ZBTB39, MYCL, BRAP, STAM2, ENSG00000267360, RPS19, PRKCD, MEF2C, AC012358.3,
DPCD, ZSCAN25, FAF2, UBR4, TBC1D13, ATP8B1-AS1, TMEM109, AL137856.1, PANK3, SLAIN1, AP4B1, ENSG00000256377, TOMM40L, MTHFD2L, AUNIP, RSBN1, ENSG00000225422, CHRNB1, LYPLA2, ENSG00000223653, DPM3, APBB1, MIR4757, SNAPC3, MPST,
ZFAND1, MTIF2, ZC2HC1C, MYO5B, ENSG00000274259, CENPT, AC023509.3, NME7, BARHL1, ORAI3, TSPAN31, PLBD2, RHPN1, NUP88, KAT8, TFEB, ZNF638, BLOC1S2, ENSG00000261423, FAM149B1, RBBP9, LMO7, C1orf122, RRAGC, H2BC6,
ENSG00000259522, EIF6, MIF, RWDD3-DT, ZBTB11, CDK17, EIF2B1, ENSG00000279641, EHD3, TCOF1, GPBP1L1, ZBED5, NOL8, RAP2C-AS1, ENSG00000258168, USB1, TMEM147, ZKSCAN2-DT, ANKRD17, BLZF1, ENSG00000271269, PCNX3, AP002770.1, RNU6-1055P, RFX3,
C6orf47, ADISSP, IFT20, AC135048.3, REXO4, APEH, NFE2, GMPPA, SLC43A3, GALT, SLC25A37, RPL36A-HNRNPH2, DNM1, ENSG00000278922, SMG7-AS1, ST8SIA5, GCA, PPP2R3B, MSANTD2, SSU72, MLF2, ENSG00000226803, PRPF6, ADARB1, ENSG00000212978,
AC078795.1, SMURF2, ZNF576, ATAT1, CEP112, EME1, MIR373, COA1, PRKAG1, TPK1, SEMA7A, NEDD8-MDP1, ENSG00000188002, AC064801.1, GABBR1, CSTF2T, ENSG00000234064, AC125494.1, CPEB2, CPEB3, MGST2, AC004771.3, IRF2BP2, PRORP, BSCL2,
CMTM3, PAICS, ENSG00000232230, COQ3, MLLT1, AFG2B, SLC14A1, WDR31, TMEM154, RUMY1, ZNF232-AS1, SPINT1, ZNF528-AS1, ENSG00000262660, HOXD10, CH25H, SAP130, CCT5, GOLGA2, CHKB, BRAF, ENSG00000245904, LINC01485, PNISR, ZNF593,
RBCK1, AF129075.2, SERBP1, UMPS, ATP13A4, PEX12, GEMIN8, C5orf63, PSMC2, ENSG00000226856, DNAI1, TOB2, METTL8, MRGBP, ETV3, PARP3, LZTR1, RPL37, PFKFB2, NPLOC4, TEC, ENSG00000279444, SAFB2, ECI2-DT, FLAD1,
ENSG00000230124, RASSF1, BTK, SAMM50, TERF2, SH3TC1, CILK1, NR4A1, DDX42, ENSG00000244513, TMEM9B, PHACTR4, DPY19L2P1, EFCAB14, PGM2, DIPK2A, ENSG00000279631, CFAP57, TSHZ2, CEP104, EME2, HR, ENSG00000251516, ECD, C11orf98,
ZNF45, RSF1, DHX16, HIKESHI, ENSG00000270299, SLC35A3, BEND6, EIF3K, TBC1D8B, ENSG00000271099, STK11IP, PSMC4, KIAA0753, ANO8, UNC119, INTS8, SF3B3, PRR3, CIP2A, LINC00662, RAB18, BRCA1, LPXN, MCTS1, TATDN1,
ZNF70, RNF216, ARHGAP22, ENSG00000267552, SHOC2, ADAMTS14, PPP6R1, AURKC, METTL26, TUT7, METTL6, CEP290, ENSG00000124224, TOR1A, ZNF345, KANSL1-AS1, NSUN5, ZNF830, BRCC3, NOA1, TNKS, AL109614.1, FOXA3, PTTG1IP, ORC1,
RSRC2, ZNF749, GTPBP2, CSPP1, UBE2G1, WDFY3, LINC00523, ENSG00000224063, ANO7, B3GAT3, ENSG00000274430, ZBTB4, LARP6, NUDT19, DPAGT1, CCT3, BUB3, TTC1, UTP11, ITK, AC104564.4, TPI1P2, ZCCHC24, ACAD8, AZIN1,
TMC6, TRAF1, PITHD1, NCKAP1L, RGMB-AS1, DFFA, AZI2, INPP5F, CCR5AS, TRIB1, RNVU1-27, ENSG00000275372, NCSTN, ZEB2-AS1, ENSG00000283549, TRIM47, ZDHHC6, NBPF12, AL353803.4, LSM5, UBA5, TARDBP, CHPF2, ZFP36L1, OXLD1,
COX7A2, TMEM43, AVPR1A, SRC, GARNL3, ZNF529-AS1, ZNF691-DT, AKR1B1, VPS9D1, FAM114A2, ERMARD, EXTL3-AS1, HEXB, ZNF215, SSRP1, ADH5, MED8, ARID3B, TMEM128, UBE3C, ORMDL3, RC3H2
